NR2F6 (nuclear receptor subfamily 2 group F member 6)
Homo sapiens, ChEA3 tissue library, muscle

Content: genes co-expressed with the factor in samples of this tissue

Co-expressed genes (300):
C8orf82, CDC34, WDR18, ANTKMT, ABHD17A, FBXL15, TMEM259, TMEM160, LRRC14, MED16, SLC33A2, NT5C, TPRN, TIGD5, ZNF444, SCAND1, LYPLA2, RAB40C, IRF2BP1, ZNF787, H1-10, NUBP2, MRPL28, HSPBP1, SAMD1,
TSR3, RBM42, TMUB1, NELFB, KIAA2013, APBB1, RABL6, PIAS4, BCAR1, TMEM129, NUDT16L1, TBL3, PPP1R16A, ZNF219, POLRMT, DIPK1B, ZNF775, PIGQ, SAC3D1, RP11-80H5.5, MBD3, PTDSS2, CDK16, GADD45GIP1, MRPS26,
ZFTRAF1, RALY, ZNF771, SSBP4, PIN1, TAF6L, PTOV1, STK11, RHOT2, GET4, BCAT2, ZBTB45, ZNF428, NSUN5, XKR8, CTB-50L17.10, CLPP, AJM1, DMAC2, PPP1R37, PPP2R1A, METRN, E4F1, SCRIB, TELO2,
MZT2B, CITED4, TRABD, ZNF579, BRAT1, LRP3, ZFPM1, MAP1S, GCAT, PPP1R26, TSEN54, PPP6R1, PEMT, FIZ1, ZNHIT2, TMEM161A, GTF3C5, ATP6V0C, COMTD1, PRDX2, BAK1, SIX5, CACFD1, ABCD1, INTS15,
MVB12A, DOHH, PDXP, POLR2E, MRPL4, B3GALT6, METTL26, BSG, ZNF319, FLOT2, WDR24, ZNRF2P1, GPS1, MLST8, MIIP, TP53I13, SELENOO, ECI1, NAXE, NAPRT, CDIP1, PTGES2, TPGS1, GPAA1, PUF60,
ATAD3A, B4GAT1, ZC3H3, UBE2J2, HGH1, ROGDI, TMED1, TM7SF2, COQ8B, FLYWCH2, ZNF467, RHBDD3, BAG6, MIGA2, MRPS34, KLHDC8B, RADIL, TSSC4, FAM3A, RNF208, NME3, ABHD8, MRPL12, DDT, JUP,
SCYL1, WNT11, MCAT, BTBD2, MAP2K2, TSC22D4, FKRP, PEX14, PWWP2B, NELFA, RPUSD1, CCDC106, ADCK5, MRPS12, SMIM1, MPST, DHX30, UBALD1, PTPA, DCAF15, FZR1, TARBP2, REPIN1, GATA5, KLHDC9,
CHLSN, SMAD6, ZBTB42, NDUFAF8, DHRS13, FAAP100, EGLN2, TIMM29, AURKAIP1, CBARP, ARRDC1, DNAJC30, SYNGR1, ZNF777, ZNF48, EMC8, PTH1R, ZNF672, PGAP6, PPP5C, PMPCA, MARK2, ZNF764, SLC25A39, INTS5,
INTS1, AXIN1, NXN, TIMM13, EVI5L, SCAF1, C10orf95, R3HDM4, FAM234A, BLOC1S4, REXO1, CSNK1G2, LRRC24, NCBP2AS2, GLI4, SCO2, PAGR1, OTUB1, PAK4, TBKBP1, ENTPD6, SLC2A8, SLX9, TMEM238, PATZ1,
RBM38, AGPAT1, EFNA1, WFIKKN1, SGTA, STRN4, TAF6, ZNF574, TAB1, SLC39A3, PAFAH1B3, ALKBH7, MGRN1, TRIM28, XAB2, KMT5C, RFNG, APOE, UBE2D2, C1orf122, PNKD, ACAA1, SRF, HK1, SOX12,
HDAC5, GIPC1, SHARPIN, NKIRAS2, PGP, DUS1L, LRFN4, EXOSC4, CTBP1, TMEM147, REEP6, CALM3, RAB11B, HYAL2, HSF1, DAPK3, MUS81, FBRSL1, SDHAF1, PPIF, ISOC2, THAP8, DNAJC4, SCAP, WDR13,
RBM10, GP1BB, MTG1, APEH, MCRIP2, UPF1, SARS2, HES4, NKX2-5, RP11-561C5.4, FARSA, KDM4B, DNLZ, LRCH4, TIMM17B, ZSCAN18, USP20, TUFM, COL18A1, PHB1, MUL1, ZNF74, CASKIN2, GRAMD1A, MIB2
